# PMC5987482-12864 2018 4810 MOESM5 ESM.xlsx-Iso3 Up Down-Unnamed 23

Organism: Homo sapiens
Source: Enrichr library Rummagene signatures
Set type: gene sets mined from supplementary tables of open-access papers
Resource: https://rummagene.com/

Labelled up (525):
TIMP1, ZNF506, SPINT1, DAPL1, H2BC13, TCEAL8, ERP44, DLG3, SH3BGRL3, SULT1A3, CRYGD, CCDC32, ZNF486, PLPP2, USP20, RASSF9, ILDR2, ZNF490, PSMD5, RAB27B, NUTM2F, ULBP1, FXYD6, CASTOR2, ULBP3,
DNAJC28, FBXO6, HSPA2, OPTN, ENPP5, PIP5K1C, NUCB1, KRT222, GPX3, PRR15, NINL, KDF1, MAOA, LNX1, PARP14, RBP7, CD99L2, APOBEC3B, SETD4, LPL, STXBP1, GPRC5A, MAGED1, CDK5, XRCC2,
TRAF5, GALT, ITFG2, SACK1B, GPHRB, PRDM9, LIMD2, NOL3, AMOT, TCEAL1, RLN1, CA11, NUTM2G, COL6A2, ZNF221, SLC16A13, RLN2, SERPINF1, PLP2, ERICH5, MGMT, NAGK, RTL5, IFNAR2, SYTL5,
APOBEC3D, PECR, CENPI, SQOR, NTRK2, NTS, HDX, BHLHE40, SORBS1, DOLPP1, TCEAL7, TRIM38, BEX1, MTMR11, TCEAL9, RBKS, GNG11, RBM43, CRHR1, SLC30A10, LDAH, SDC4, LCP1, RNASE4, PPM1M,
CTNNBIP1, FN1, TDRD7, AS3MT, ARFRP1, NDUFV3, CLCN5, ANXA1, TIRAP, TMSB4X, ELMO1, ZNF90, SULT1A2, SLC2A14, PARVB, GBGT1, NME5, CCDC89, CA5B, CFAP299, HNMT, MPZL3, IRS4, GADD45G, SERPINB1,
CTSL, OSTF1, MLLT11, S100A10, SPA17, NLRP3, ADCY7, RIGI, CALHM2, TGFB1I1, CYP2U1, ANXA3, AMPD3, KIF13B, SMARCA1, TLE4, BMP3, KRT19, BEX2, ZNF880, KIF27, PRAF2, NGEF, TSPAN6, MAGED2,
RASSF4, DYNLRB2, F11R, H1-2, EPB41L5, CD99, PDCL, KRT8, ADAP2, ORAI3, SULT1A4, PTGR1, HLA-DRB1, APOBEC3F, PTPN6, PRSS1, GET3, ZDHHC12, AKR1C1, SLC16A4, HMCN1, SPINK4, BIN3, PFKL, ECHDC2,
SERINC2, HACD2, CCDC122, HMGCL, ISLR2, SPARC, NSUN7, PLEKHB1, RHOC, ETFBKMT, GNAI2, RASSF7, TSPAN9, TRIM32, GOLGA2, CCL2, MVB12B, EXT2, CRABP2, OVOL2, RNFT1, DYNC2I2, SMIM14, SLC2A3, ARHGEF5,
ACBD7, LMO7, C1RL, AOPEP, TULP3, H2AC4, CTSZ, KCNN3, KIFC1, CCDC40, ENTREP1, SLC2A10, IFT122, MTCL2, CABYR, RNF182, ACTBL2, TIFA, CR1L, TMEM63A, CASP4, KHDC1L, LGALS1, BBLN, NSDHL,
TRMT2B, USP54, CRELD1, SLC25A40, NRK, HLCS, YBX2, PPP1R26, HLA-DRB3, CXCR4, TMEM45B, TRPC1, TSPAN31, CTSV, PXDN, GPHRA, MICA, SVBP, ASB9, STAT6, HLA-DQB2, GMPR, STEAP1, IER5L, MSANTD3,
KIF24, ZNF716, RHBDL3, NUTM2D, PTTG1IP, DECR1, SERPINB6, CASP6, SP100, IFI30, SYCE2, TMBIM1, SLFN12L, AKR1C3, NUTM2E, USP51, MINDY4, SSH3, CDK2AP2, FBN1, PYHIN1, TMEM169, TMEM35B, SYDE1, HCFC1R1,
CPPED1, PTN, NAPA, PMAIP1, FBLIM1, LAMB2, RTL8C, MYO18A, SDR42E1, HSD17B14, CARHSP1, VAMP8, RAD51D, PCSK1, FAM241B, GSN, CD109, ASF1B, RTL8A, HLA-DRB5, PTRH1, ZNF726, IRF2, ANKRD23, CD59,
H2AC19, ARMCX4, IFITM3, CBR3, AKR1C4, APOBEC3H, CASP5, DMRT1, CCNE2, WFDC2, PAPPA, PCED1A, ZNF679, PRSS2, LRRC8A, UBE2L6, SDR16C5, ODF2, BBOF1, HOXB8, HPS1, HLA-DRB4, CYTH2, STEAP1B, MKX,
TCEAL5, IFITM2, ELP1, TRIM55, MGARP, CASTOR3P, ZNF708, SLCO1A2, TNFRSF1A, SPINK2, SEC14L2, NUTM2A, LEKR1, H2AC18, PLEK2, SEC61A2, TMEM255A, YJU2B, TFPI2, PRDM7, CDCA3, PPP1R18, DENND4C, MMP15, BCAP29,
MEI1, TP53INP2, KRT1, ZFP28, ECM1, F8A2, SCARA3, GNG10, IGFBP7, PIR, S1PR3, SCAND1, ZNF735, CD70, EFCAB6, WIPI1, LRCH3, OAS3, F8A1, CYBRD1, TCEAL3, ZFYVE27, PARP9, KCTD9, IFI35,
FXYD6P3, TNC, DIP2A, ZNF667, CCNO, MAP6, NMU, DIPK1A, MAPK4, CCDC15, ZNF595, ADORA1, CDK10, NIPSNAP3A, PRSS3P2, BMF, SAT1, CARD19, NAA35, PCNT, MYL12B, TSTD1, LIPH, ZNF600, FAM221A,
SHISA4, IGSF9, HTRA1, ZER1, NUP62CL, LAMP2, ADAM10, MAP2, C1R, CLEC11A, MICB, TMOD1, TRIM56, CSRP1, ZNF722, TCTN2, FXYD5, EPS8L2, TMSB15A, S100PBP, URM1, OCIAD2, PHF2, MAP7D2, SLPI,
PCDH19, TM7SF2, ZNF878, PIMREG, CAPN1, MAP1LC3A, DRC8, CD9, MYL11, ZNF280B, LXN, PRSS3, IFT22, ADAMTS1, CFAP300, ZNF718, SYCE3, MAP3K14, HLA-DQB1, PCP4, SLFN12, SLFN5, UPP1, PLAAT3, ALKBH6,
APOE, ECEL1, MSMO1, RRAS, RTL8B, EEF1A2, NPY, ACOT8, CCDC80, NIPAL1, NPAS2, ACSS2, LINC02210-CRHR1, MYL12A, SCUBE2, TTC39B, NIPSNAP3B, ABCA7, APOBEC3G, VPS16, GRHL3, F8A3, EBP, AKR1C2, MNDA,
ZNF732, LAMA5, TRO, CHAF1B, RNF122, SPINT2, ULBP2, ZNF493, BEX4, ALDH2, PRDX2, EPB41L1, ZNF691, ZNF728, KHDC1, STK36, NUTM2B, ANKRD37, H2AJ, KIRREL1, SHISAL1, DPM2, MYCN, KBTBD4, KDM4A,
HFM1, CR1, KANK2, ZNF117, ARMCX3, DNER, MFAP2, IRF6, H2AC8, RAB36, PSKH1, MGST2, NQO1, MYL6, SRGAP2, ASS1, ZNF284, RIBC2, CLDN7, SYTL4, PLAT, FLRT3, PGAP4, MED18, SULT1A1

Study: PMC5987482
